COPII-coated vesicle cargo loading
Homo sapiens, Harmonizome dataset GO Biological Process Annotations 2023

The formation of a protein complex between the COPII coat proteins and proteins that are going to be transported by the COPII vesicle to the Golgi. (Gene Ontology, GO_0090110)

Link: http://amigo.geneontology.org/amigo/term/GO_0090110
Set type: biological process
Association: gene-biological process associations from curated gene annotations
Measurement: association by literature curation

Genes (15):
- SEC13 (SEC13 homolog, nuclear pore and COPII component)
- SEC24B (SEC24 homolog B, COPII component)
- SEC24A (SEC24 homolog A, COPII component)
- SAR1A (secretion associated Ras related GTPase 1A)
- CIDEB (cell death inducing DFFA like effector b)
- TBC1D20 (TBC1 domain family member 20)
- SH2D2A (SH2 domain containing 2A)
- SEC31B (SEC31 homolog B, COPII component)
- MIA3 (MIA SH3 domain ER export factor 3)
- SEC23A (SEC23 homolog A, COPII component)
- SEC24D (SEC24 homolog D, COPII component)
- SEC31A (SEC31 homolog A, COPII component)
- RAB1A (RAB1A, member RAS oncogene family)
- SEC24C (SEC24 homolog C, COPII component)
- SEC23B (SEC23 homolog B, COPII component)
